# ZNF606 (zinc finger protein 606)

Organism: Homo sapiens
Source: ChEA3 tissue library, retina
Content: genes co-expressed with the factor in samples of this tissue

Co-expressed genes (300):
ZNF627, ZNF737, ZNF776, ZNF671, ZNF211, ZNF253, ZIK1, ZNF763, ZNF134, ZNF491, CECR2, ZNF254, TTC3, RP5-981L23.2, ZNF181, GPRASP3, DLG3, ZNF781, ZNF302, SPIN3, ZNF536, ZNF577, ZNF417, ZNF350, YPEL1,
NEXMIF, PAK5, ULK2, ZNF135, OFD1, ZMAT1, ZNF418, ZNF528, ZNF559, ZNF154, DPY19L3, ZNF586, PCYT1B, KDM6A, PJA1, SUGP2, ZNF180, ZNF260, ARK2C, ZNF711, PCDH19, CDH20, GPRASP2, MSI2, ZNF337,
ZNF112, ZNF841, ZFP3, HMGN1, RHBDL3, PAK3, ZNF649, DDX17, RTL5, NINL, ZNF551, ZNF24, ZNF304, MYT1, ZNF550, VSTM2B, ZNF132, LGI4, RP4-669P10.19, NLGN4X, KIZ, PRPSAP2, ZNF420, KCTD15, ZNF582,
ZNF594, PAXBP1, ZIC3, ZNF136, ZNF175, RSPH14, ZNF334, PCMTD2, LRRC37B, RBM39, TCEAL7, CTD-3018O17.5, FAM219B, MAGEE2, ZNF227, PREX1, ZDHHC8BP, ZNF397, VEZF1, ZNF772, PEG3, POLI, SEZ6L, CEP95, ZNF615,
AC006116.22, ZNF532, GPR173, MBTD1, ANP32A, PATZ1, MAGOH2P, MMD, ZNF160, INTS6L, ASXL3, TCP11X2, TMEM121B, DYRK1A, ZNF821, DNAAF9, MYO15B, CTPS2, HTATSF1, ZNF133, NHS, ZNF558, ARMCX1, PAFAH1B1, RHOT1,
ZNF521, SHD, LAMTOR3, ZBED5, INSM1, ZNF616, SS18L1, ZFP30, SATB1, ZNF610, AC074141.3, GTF2IP4, WNK3, LUC7L3, PIP4K2B, ZSCAN26, NUDT11, MSL1, C21orf91, PIAS1, ZNF614, ZNF512, RBMX, MUM1, CARD8,
ZSWIM3, SMIM17, ZNF559-ZNF177, ZNF329, CNTNAP4, OLIG2, CBFA2T2, TMEM35A, NXF2B, HSDL1, CES5AP1, ZNF708, ZNF461, ZFP1, SMARCE1, DNALI1, RALGPS1, ZNF404, ZKSCAN2, IFT27, MTMR3, LTN1, CRNKL1, ADARB1, ZNF43,
ZNF709, POLR3F, WSB1, GPCPD1, SON, PHC1, CRKL, ADAMTS18, VN1R108P, CELF2, GOLGA6L9, SNN, ABAT, SLC7A3, BRWD1, HMG20A, SRSF5, HDAC6, GPM6B, RND2, NSG2, ZIM2, TAF9B, ATXN7L3B, EPX,
EPM2AIP1, LYSMD4, SPG11, CLK1, ZFP90, RNF146, CASC3, KLHL7, TEX14BP, DNMT3B, SEPTIN3, GSE1, KDM3A, DCAF7, CYP2D6, NALF2, RAB28P5, ZNF607, TRO, KMT5B, KIDINS220, BEX4, ZNF146, RRN3P1, DACH2,
MTMR4, PLP1, IQCN, NREP, PNMA8A, EML1, OGA, BRWD3, LRRC49, PCDH11X, CCNG2, ZNF443, GDPD2, ATOSA, ZNF22, ZCCHC18, ANKRD46, ARMCX4, ZCCHC12, EIF4A2, TENM1, SETBP1, YTHDC1, TM2D3, DSCAM,
ZNF738, PMEPA1, ZNF780B, DACH1, EWSR1, GTF2IP1, NCAN, CHRNB4, RFPL3S, CDK5R1, CERK, SLC25A27, LETM1P2, PARP6, C2CD5, NRIP1, ATRX, GPM6A, NCAM1, BNIP3P9, TRIB2, ZSCAN2, RP3-389A20.5, TARS3, RBM4B,
SEMA6D, RABEP1, RNF38, TCP10L3, PRKAR2B, GABPA, TSPOAP1, SEPTIN6, RAX, CIRBP, RRAGB, KDM3B, HUNK, CELF4, LUC7L, IPO5P1, NOL4, NAP1L3, KIAA0408, RPAIN, DIPK1C, MYEF2, GABPB1, NOVA2, TRAPPC13P1
